Set: P70S6K
Species: Homo sapiens
Database: Harmonizome dataset Kinase Library Serine Threonine Kinome Atlas
Description: ribosomal protein S6 kinase, 70kDa, polypeptide 1. This gene encodes a member of the ribosomal S6 kinase family of serine/threonine kinases. The encoded protein responds to mTOR (mammalian target of rapamycin) signaling to promote protein synthesis, cell growth, and cell proliferation. Activity of this gene has been associated with human cancer. Alternatively spliced transcript variants have been observed. The use of alternative translation start sites results in isoforms with longer or shorter N-termini which may differ in their subcellular localizations. There are two pseudogenes for this gene on chromosome 17. [provided by RefSeq, Jan 2013] (NCBI Entrez Gene Database, 6198)
Set type: kinase
Association: substrate-kinase associations from high-thorughput phosphoproteomics data
Measurement: protein phosphorylation by PSPA

Genes (100):
- PFKFB2 (6-phosphofructo-2-kinase/fructose-2,6-biphosphatase 2)
- PDE3A (phosphodiesterase 3A)
- PDE3B (phosphodiesterase 3B)
- SCAF1 (SR-related CTD associated factor 1)
- PLXNB1 (plexin B1)
- ARHGAP11A (Rho GTPase activating protein 11A)
- APTX (aprataxin)
- KSR2 (kinase suppressor of ras 2)
- ARHGAP39 (Rho GTPase activating protein 39)
- TTN (titin)
- OSBPL5 (oxysterol binding protein like 5)
- PPP1R8 (protein phosphatase 1 regulatory subunit 8)
- MKI67 (marker of proliferation Ki-67)
- TNS3 (tensin 3)
- SETD2 (SET domain containing 2, histone lysine methyltransferase)
- LARP4B (La ribonucleoprotein 4B)
- TBC1D4 (TBC1 domain family member 4)
- UBE2O (ubiquitin conjugating enzyme E2 O)
- WWC3 (WWC family member 3)
- BRCA1 (BRCA1 DNA repair associated)
- KIF27 (kinesin family member 27)
- KIF23 (kinesin family member 23)
- EHBP1L1 (EH domain binding protein 1 like 1)
- CD74 (CD74 molecule)
- CASP9 (caspase 9)
- IER2 (immediate early response 2)
- DEPDC5 (DEP domain containing 5, GATOR1 subcomplex subunit)
- S1PR1 (sphingosine-1-phosphate receptor 1)
- BMI1 (BMI1 proto-oncogene, polycomb ring finger)
- HDGFL2 (HDGF like 2)
- SLC9A1 (solute carrier family 9 member A1)
- IWS1 (interacts with SUPT6H, CTD assembly factor 1)
- TCF20 (transcription factor 20)
- RPS6 (ribosomal protein S6)
- LDB1 (LIM domain binding 1)
- CTDSPL2 (CTD small phosphatase like 2)
- RBM34 (RNA binding motif protein 34)
- SRSF2 (serine and arginine rich splicing factor 2)
- GOLGA3 (golgin A3)
- HUWE1 (HECT, UBA and WWE domain containing E3 ubiquitin protein ligase 1)
- TP53RK (TP53 regulating kinase)
- TRIM17 (tripartite motif containing 17)
- HEATR3 (HEAT repeat containing 3)
- CTR9 (CTR9 component of Paf1/RNA polymerase II complex)
- WDR81 (WD repeat domain 81)
- SEPTIN1 (septin 1)
- BAHD1 (bromo adjacent homology domain containing 1)
- TRPS1 (transcriptional repressor GATA binding 1)
- MVD (mevalonate diphosphate decarboxylase)
- FAM13A (family with sequence similarity 13 member A)
- LYAR (Ly1 antibody reactive)
- URI1 (URI1 prefoldin like chaperone)
- PRKD1 (protein kinase D1)
- PRKD2 (protein kinase D2)
- PRKD3 (protein kinase D3)
- RARA (retinoic acid receptor alpha)
- EPRS1 (glutamyl-prolyl-tRNA synthetase 1)
- SUPT16H (SPT16 homolog, facilitates chromatin remodeling subunit)
- HBP1 (HMG-box transcription factor 1)
- POM121 (POM121 transmembrane nucleoporin)
- GPR15 (G protein-coupled receptor 15)
- ATAD2 (ATPase family AAA domain containing 2)
- ANKRD33B (ankyrin repeat domain 33B)
- ATRX (ATRX chromatin remodeler)
- SORBS2 (sorbin and SH3 domain containing 2)
- RIPK1 (receptor interacting serine/threonine kinase 1)
- RAPGEF2 (Rap guanine nucleotide exchange factor 2)
- EDC3 (enhancer of mRNA decapping 3)
- CEP128 (centrosomal protein 128)
- PHF20 (PHD finger protein 20)
- ILDR1 (immunoglobulin like domain containing receptor 1)
- CDCA2 (cell division cycle associated 2)
- PHF3 (PHD finger protein 3)
- KCNN2 (potassium calcium-activated channel subfamily N member 2)
- MAP3K11 (mitogen-activated protein kinase kinase kinase 11)
- EPB41L4A (erythrocyte membrane protein band 4.1 like 4A)
- SP100 (SP100 nuclear body protein)
- KAZN (kazrin, periplakin interacting protein)
- BLVRA (biliverdin reductase A)
- NOS3 (nitric oxide synthase 3)
- KCNH2 (potassium voltage-gated channel subfamily H member 2)
- PPP1R12A (protein phosphatase 1 regulatory subunit 12A)
- EI24 (EI24 autophagy associated transmembrane protein)
- ZFC3H1 (zinc finger C3H1-type containing)
- CLASP1 (cytoplasmic linker associated protein 1)
- WNK4 (WNK lysine deficient protein kinase 4)
- SKP2 (S-phase kinase associated protein 2)
- KANK1 (KN motif and ankyrin repeat domains 1)
- RAP1GAP2 (RAP1 GTPase activating protein 2)
- RARG (retinoic acid receptor gamma)
- PREX1 (phosphatidylinositol-3,4,5-trisphosphate dependent Rac exchange factor 1)
- RGS18 (regulator of G protein signaling 18)
- RFX5 (regulatory factor X5)
- SECISBP2L (SECIS binding protein 2 like)
- BRD1 (bromodomain containing 1)
- ATOSB (atos homolog B)
- ALPK3 (alpha kinase 3)
- LLGL2 (LLGL scribble cell polarity complex component 2)
- ARHGAP45 (Rho GTPase activating protein 45)
- TWIST1 (twist family bHLH transcription factor 1)
